Organism: Mus musculus
Source: miEAA, GO Annotations indirect mature

microRNAs (3):
mmu-miR-301b-3p, mmu-miR-425-5p, mmu-miR-692

microRNA set: monoatomic ion gated channel activity (GO:0022839)
